Primary agammaglobulinemia
Homo sapiens, Enrichr library Rare Diseases AutoRIF ARCHS4 Predictions

Set type: genes associated with a disease
Resource: https://amp.pharm.mssm.edu/geneshot/

Genes (200):
ABCA7, ABTB1, ACAP1, ADAM8, ADCY7, ADGRE2, ADGRE5, AKNA, ALOX5, AOAH, AP5B1, APBB1IP, APOBR, ARAP1, ARHGAP25, ARHGAP27, ARHGAP30, ARHGAP4, ARHGAP45, ARHGAP9, ARHGEF1, ARRB2, ATP2A3, BCL3, BTN3A1,
C5AR1, CCDC69, CCDC88B, CD37, CD4, CD48, CD53, CDC42SE1, CFP, CORO1A, CORO7, CSF2RB, CSK, CTSS, CYBA, CYTH1, CYTH4, DEF6, DENND1C, DENND4B, DOCK2, DOCK8, DOK3, DPEP2, EFHD2,
EHBP1L1, ELF4, EVI2B, FERMT3, FGD2, FGD3, FGR, FMNL1, GBP2, GMIP, GNAI2, GPSM3, GRK2, GRK6, HCK, HCLS1, HLA-A, HLA-B, HLA-C, HLA-DRB1, HLA-E, ICAM3, IKZF1, IL10RA, IL16,
IL17RA, IL4R, IL6R, INPP5D, IRF1, IRF5, IRF9, ITGAL, ITGAX, JAK3, KLF13, LAPTM5, LCP1, LCP2, LGALS9, LILRB1, LILRB2, LILRB3, LIMD2, LITAF, LRCH4, LRRC25, LSP1, LYN, MAN2B1,
MAP4K1, MGAT1, MOB3A, MPEG1, MX2, MYD88, MYO1F, MYO1G, MYO9B, NADK, NBEAL2, NCF1, NCF1B, NCF1C, NCF2, NCF4, NCKAP1L, NFAM1, NFKB2, NLRC5, NOD2, OAS2, OSCAR, PARP10, PARVG,
PIK3AP1, PIK3CD, PIK3R5, PILRA, PLCB2, PLEKHO2, PPM1M, PPP1R18, PRKCD, PSD4, PSTPIP1, PTAFR, PTK2B, PTPN6, PTPRC, RAC2, RAPGEF1, RASAL3, RASGRP2, RASSF5, RCSD1, RELB, RELT, RGS14, RHOG,
RIN3, RIPOR2, RNF166, RPS6KA1, RUNX3, SASH3, SBNO2, SELPLG, SH3BP1, SHKBP1, SIGLEC9, SIPA1, SLC15A3, SMAP2, SPI1, STAT5B, STAT6, STK10, STX11, STXBP2, SUN2, SYK, TAGAP, TAP1, TBC1D10C,
TCIRG1, TEP1, TFEB, TGFB1, THEMIS2, TLR2, TLR8, TMC6, TMC8, TNFRSF14, TNFRSF1B, TNIP1, TRIM22, TRIM25, TYK2, TYMP, UBA7, UNC13D, UNC93B1, VASP, VAV1, VSIR, WAS, WIPF1, ZDHHC18
